# PF-CBP1

Organism: Homo sapiens
Source: Probes & Drugs

Targets (8):
- ADRA1A (adrenoceptor alpha 1A): biochemical pActivity 6.21
- BRD4 (bromodomain containing 4): biochemical pActivity 4.74
- CACNA1C (calcium voltage-gated channel subunit alpha1 C): biochemical pActivity 5.52
- CACNA1D (calcium voltage-gated channel subunit alpha1 D): biochemical pActivity 5.52
- CACNA1F (calcium voltage-gated channel subunit alpha1 F): biochemical pActivity 5.52
- CACNA1S (calcium voltage-gated channel subunit alpha1 S): biochemical pActivity 5.52
- CREBBP (CREB binding lysine acetyltransferase): antagonist; biochemical pActivity 6.8
- EP300 (EP300 lysine acetyltransferase): antagonist; biochemical pActivity 6.44
